Relations of Homo sapiens GNG4 in MSigDB transcription factor motif sets, through Pathway Commons

GNG4 has its expression controlled by ATF2; ATF6; E2F1; E4F1; REL; RELA; SP1; STAT1; TFDP1; TLX2.